B cell deficiency
Rattus norvegicus, Alliance of Genome Resources disease annotations

A primary immunnodeficiency disease that is caused by a lack of infection-fighting antibody producing B cells (immunoglobulins) or B cells that are not functioning properly.

Identifier: DOID:2115
Synonyms: B cell (antibody) deficiencies; immunoglobulin heavy chain deficiency; immunoglobulin heavy chain deletion
Parent terms: is a primary immunodeficiency disease
Child terms with annotated genes: immunoglobulin alpha deficiency (5); immunodeficiency 125 (1); immunodeficiency 62 (1); immunodeficiency 61 (1); agammaglobulinemia (42); hyperimmunoglobulin syndrome (14); selective immunoglobulin deficiency disease (20)
Evidence codes: IEA electronic annotation; IMP mutant phenotype

Associated genes (3):
- Top2b (DNA topoisomerase II beta): implicated via orthology, IEA based on TOP2 (Sce), TOP2B (Hsa)
- Ighm: implicated, IMP PMID:21038471; IMP (Ighm<em1Ang>) PMID:21038471; IMP (Ighm<em2Ang>) PMID:21038471
- Top2a (DNA topoisomerase II alpha): implicated via orthology, IEA based on TOP2 (Sce)

Further genes annotated to more specific terms (60):
- Ung (uracil-DNA glycosylase)
- Ctla4 (cytotoxic T-lymphocyte-associated protein 4)
- Il4r (interleukin 4 receptor)
- Oas1b (2-5 oligoadenylate synthetase 1B)
- Oas1d (2'-5' oligoadenylate synthetase 1D)
- Tyk2 (tyrosine kinase 2)
- Sh3kbp1 (SH3 domain-containing kinase-binding protein 1)
- Stat6 (signal transducer and activator of transcription 6)
- Ada (adenosine deaminase)
- Dock8 (dedicator of cytokinesis 8)
- Oas1a (2'-5' oligoadenylate synthetase 1A)
- Zfp341 (zinc finger protein 341)
- Cd40lg (CD40 ligand)
- Slc39a7 (solute carrier family 39 member 7)
- Il6st (interleukin 6 cytokine family signal transducer)
- Irf2bp2 (interferon regulatory factor 2 binding protein 2)
- Il6r (interleukin 6 receptor)
- Cd81 (Cd81 molecule)
- Tnfrsf11a (TNF receptor superfamily member 11A)
- Ighe (immunoglobulin heavy constant epsilon)
- Flt3lg (Fms related receptor tyrosine kinase 3 ligand)
- Sec61a1 (SEC61 translocon subunit alpha 1)
- Cr2 (complement C3d receptor 2)
- Stat3 (signal transducer and activator of transcription 3)
- Igll1 (immunoglobulin lambda-like polypeptide 1)
- Btk (Bruton tyrosine kinase)
- Mbl2 (mannose binding lectin 2)
- Dclre1c (DNA cross-link repair 1C)
- Fcgr2al1 (Fc gamma receptor 2A like 1)
- Tcf3 (transcription factor 3)
- Ifng (interferon gamma)
- Nfkb2 (nuclear factor kappa B subunit 2)
- Hyou1 (hypoxia up-regulated 1)
- RT1-Bb (RT1 class II, locus Bb)
- Il21 (interleukin 21)
- Cd79b (CD79b molecule)
- Il21r (interleukin 21 receptor)
- Fcgr2a (Fc gamma receptor 2A)
- Cd40 (CD40 molecule)
- Tnfrsf13b (TNF receptor superfamily member 13B)
- Lrba (LPS responsive beige-like anchor protein)
- RT1-B (RT1 class II, locus B)
- Cd79a (CD79a molecule)
- Prkcd (protein kinase C, delta)
- Ikzf1 (IKAROS family zinc finger 1)
- Icos (inducible T-cell co-stimulator)
- Ikbkg (inhibitor of nuclear factor kappa B kinase regulatory subunit gamma)
- Mvk (mevalonate kinase)
- Tnfrsf13c (TNF receptor superfamily member 13C)
- Spi1 (Spi-1 proto-oncogene)
- Aicda (activation-induced cytidine deaminase)
- Nfkb1 (nuclear factor kappa B subunit 1)
- Cd19 (CD19 molecule)
- Arhgef1 (Rho guanine nucleotide exchange factor 1)
- Blnk (B-cell linker)
- Ms4a1 (membrane spanning 4-domains A1)
- Lrrc8a (leucine rich repeat containing 8 VRAC subunit A)
- Pecam1 (platelet and endothelial cell adhesion molecule 1)
- Pik3r1 (phosphoinositide-3-kinase regulatory subunit 1)
- Sel1l (SEL1L adaptor subunit of SYVN1 ubiquitin ligase)
